Organism: Homo sapiens
Source: Harmonizome dataset GeneRIF Biological Term Annotations
Set type: biological term
Association: gene-biological term associations from literature-supported statements describing functions of genes
Measurement: association by literature curation

Genes (18):
- B4GALT3 (beta-1,4-galactosyltransferase 3)
- CREBBP (CREB binding lysine acetyltransferase)
- DAP3 (death associated protein 3)
- FHIT (fragile histidine triad diadenosine triphosphatase)
- FLT3 (fms related receptor tyrosine kinase 3)
- HLA-DPB1 (major histocompatibility complex, class II, DP beta 1)
- IL3RA (interleukin 3 receptor subunit alpha)
- KMT2A (lysine methyltransferase 2A)
- KRAS (KRas proto-oncogene, GTPase)
- MYC (MYC proto-oncogene, bHLH transcription factor)
- NPM1 (nucleophosmin 1)
- NRAS (NRAS proto-oncogene, GTPase)
- PTPN11 (protein tyrosine phosphatase non-receptor type 11)
- RGS16 (regulator of G protein signaling 16)
- TMEM183A (transmembrane protein 183A)
- TP53 (tumor protein p53)
- TPD52 (tumor protein D52)
- UCK2 (uridine-cytidine kinase 2)

Set: hyperdiploid
